# chloride channel regulator activity (GO:0017081)

Organism: Homo sapiens
Source: miEAA, GO Annotations indirect mature

microRNAs (150):
- hsa-let-7b-5p
- hsa-miR-1-3p
- hsa-miR-100-3p
- hsa-miR-101-3p
- hsa-miR-122b-3p
- hsa-miR-124-3p
- hsa-miR-1249-5p
- hsa-miR-1252-5p
- hsa-miR-125a-3p
- hsa-miR-1272
- hsa-miR-1295a
- hsa-miR-132-3p
- hsa-miR-1321
- hsa-miR-133b
- hsa-miR-136-5p
- hsa-miR-144-3p
- hsa-miR-145-5p
- hsa-miR-1468-3p
- hsa-miR-16-5p
- hsa-miR-1827
- hsa-miR-1910-3p
- hsa-miR-19a-3p
- hsa-miR-19b-3p
- hsa-miR-21-3p
- hsa-miR-21-5p
- hsa-miR-2114-3p
- hsa-miR-2115-5p
- hsa-miR-212-3p
- hsa-miR-223-3p
- hsa-miR-2355-5p
- hsa-miR-2681-5p
- hsa-miR-29a-3p
- hsa-miR-29b-3p
- hsa-miR-29c-3p
- hsa-miR-3120-5p
- hsa-miR-3150b-3p
- hsa-miR-3155a
- hsa-miR-3155b
- hsa-miR-3180-5p
- hsa-miR-3190-5p
- hsa-miR-32-5p
- hsa-miR-3202
- hsa-miR-335-5p
- hsa-miR-361-5p
- hsa-miR-3612
- hsa-miR-3614-3p
- hsa-miR-3646
- hsa-miR-3650
- hsa-miR-365a-3p
- hsa-miR-365b-3p
- hsa-miR-3662
- hsa-miR-3663-5p
- hsa-miR-3675-3p
- hsa-miR-374a-3p
- hsa-miR-378a-5p
- hsa-miR-3919
- hsa-miR-3926
- hsa-miR-3942-3p
- hsa-miR-423-5p
- hsa-miR-4276
- hsa-miR-4302
- hsa-miR-433-3p
- hsa-miR-4510
- hsa-miR-4533
- hsa-miR-4639-5p
- hsa-miR-4641
- hsa-miR-4689
- hsa-miR-4713-5p
- hsa-miR-4716-5p
- hsa-miR-4738-5p
- hsa-miR-4739
- hsa-miR-4753-3p
- hsa-miR-4756-3p
- hsa-miR-4756-5p
- hsa-miR-4768-5p
- hsa-miR-4779
- hsa-miR-4781-3p
- hsa-miR-4784
- hsa-miR-4803
- hsa-miR-484
- hsa-miR-494-3p
- hsa-miR-5003-3p
- hsa-miR-5007-5p
- hsa-miR-509-3p
- hsa-miR-515-5p
- hsa-miR-5190
- hsa-miR-519d-5p
- hsa-miR-519e-5p
- hsa-miR-520a-5p
- hsa-miR-525-5p
- hsa-miR-548aj-5p
- hsa-miR-548aw
- hsa-miR-548c-3p
- hsa-miR-548f-5p
- hsa-miR-548g-5p
- hsa-miR-548s
- hsa-miR-548x-5p
- hsa-miR-552-3p
- hsa-miR-5571-5p
- hsa-miR-5587-5p
- hsa-miR-5682
- hsa-miR-5692a
- hsa-miR-5695
- hsa-miR-570-3p
- hsa-miR-576-3p
- hsa-miR-593-3p
- hsa-miR-6072
- hsa-miR-6079
- hsa-miR-6127
- hsa-miR-6129
- hsa-miR-6130
- hsa-miR-6131
- hsa-miR-6133
- hsa-miR-629-3p
- hsa-miR-648
- hsa-miR-650
- hsa-miR-6501-3p
- hsa-miR-6507-5p
- hsa-miR-6511a-5p
- hsa-miR-6512-3p
- hsa-miR-6720-5p
- hsa-miR-6778-3p
- hsa-miR-6797-5p
- hsa-miR-6801-5p
- hsa-miR-6809-3p
- hsa-miR-6817-3p
- hsa-miR-6818-3p
- hsa-miR-6823-3p
- hsa-miR-6833-3p
- hsa-miR-6843-3p
- hsa-miR-6845-3p
- hsa-miR-6848-3p
- hsa-miR-6849-3p
- hsa-miR-6858-5p
- hsa-miR-6867-3p
- hsa-miR-6871-3p
- hsa-miR-6873-3p
- hsa-miR-6888-3p
- hsa-miR-6891-3p
- hsa-miR-6895-3p
- hsa-miR-708-3p
- hsa-miR-7110-3p
- hsa-miR-7151-3p
- hsa-miR-765
- hsa-miR-7977
- hsa-miR-873-5p
- hsa-miR-877-3p
- hsa-miR-92a-3p
- hsa-miR-92b-3p
- hsa-miR-96-5p
